Phenotype: normal protein degradation during mitosis
Species: Schizosaccharomyces pombe
Database: PomBase single-locus phenotype annotations
Description: A cellular process phenotype observed in the vegetative growth phase of the life cycle in which protein degradation is normal (i.e. indistinguishable from wild type) during mitosis. Protein degradation, also known as protein catabolism, is any metabolic process that results in the destruction of the native, active configuration of a protein, with or without the hydrolysis of peptide bonds.
Identifier: FYPO:0005410
Synonyms: normal protein breakdown during mitosis; normal protein catabolic process during mitosis; normal protein catabolism during mitosis; normal protein degradation during mitosis during vegetative growth; normal protein degradation during mitotic nuclear division
Parent terms: is a normal protein degradation

Genes whose perturbation gives this phenotype (4):
- cdc48 (AAA family ATPase CDC48): cdc48-353 (amino_acid_mutation, Not assayed or wild type, microscopy) PMID:35320724
- cut2 (securin cut2): cut2-EA2 (amino_acid_mutation, Not assayed or wild type, Western blot assay) PMID:15329725; cut2(81-156) (partial_amino_acid_deletion, Overexpression, Western blot assay) PMID:16483313
- cut8 (nuclear proteasome tethering factor Cut8): cut8+ (wild_type, Overexpression, microscopy) PMID:26527280
- srw1 (substrate-specific mitotic G1 APC coactivator Srw1/Ste9): srw1delta (deletion, microscopy) PMID:26527280
